# tripeptide import across plasma membrane

Organism: Escherichia coli K-12
Source: Gene Ontology annotations
Aspect: biological process
Evidence codes: NAS non-traceable author statement

The directed movement of a tripeptide from outside of a cell, across the plasma membrane and into the cytosol.

Genes annotated directly (5):
- oppB (murein tripeptide ABC transporter/oligopeptide ABC transporter inner membrane subunit OppB): involved in, NAS PMID:9495761
- oppF (murein tripeptide ABC transporter/oligopeptide ABC transporter ATP binding subunit OppF): involved in, NAS PMID:9495761
- mppA (murein tripeptide ABC transporter periplasmic binding protein): involved in, NAS PMID:9495761
- oppC (murein tripeptide ABC transporter/oligopeptide ABC transporter inner membrane subunit OppC): involved in, NAS PMID:9495761
- oppD (murein tripeptide ABC transporter/oligopeptide ABC transporter ATP binding subunit OppD): involved in, NAS PMID:9495761

Complexes and other annotated entities (1):
- Murein tripeptide ABC transporter complex: involved in, NAS PMID:9495761

Identifier: GO:0140207
Parent terms: is a tripeptide transmembrane transport; is a oligopeptide import across plasma membrane
